# hsa-miR-302f

Organism: Homo sapiens
Source: Harmonizome dataset TargetScan Predicted Conserved microRNA Targets
Set type: microRNA
Association: target gene-microRNA associations predicted using conserved miRNA seed sequences
Measurement: association by computational motif search

microRNA 302f. microRNAs (miRNAs) are short (20-24 nt) non-coding RNAs that are involved in post-transcriptional regulation of gene expression in multicellular organisms by affecting both the stability and translation of mRNAs. miRNAs are transcribed by RNA polymerase II as part of capped and polyadenylated primary transcripts (pri-miRNAs) that can be either protein-coding or non-coding. The primary transcript is cleaved by the Drosha ribonuclease III enzyme to produce an approximately 70-nt stem-loop precursor miRNA (pre-miRNA), which is further cleaved by the cytoplasmic Dicer ribonuclease to generate the mature miRNA and antisense miRNA star (miRNA*) products. The mature miRNA is incorporated into a RNA-induced silencing complex (RISC), which recognizes target mRNAs through imperfect base pairing with the miRNA and most commonly results in translational inhibition or destabilization of the target mRNA. The RefSeq represents the predicted microRNA stem-loop. [provided by RefSeq, Sep 2009] (NCBI Entrez Gene Database, 100302131)

Genes (268):
SPICE1, NTRK1, PPHLN1, PLPBP, HS3ST3B1, ATP1B2, GGCX, TPD52L1, NRSN1, STX16, PXYLP1, KICS2, MPI, TMPRSS12, PHAX, DIP2B, SMOC2, UBE2H, BAZ2B, ENY2, GP5, FUT9, E2F3, DIP2C, RRAGA,
CORO7, FBXL3, ATXN3, AGAP2, DIO2, TOX3, RPRD1B, FGD4, NR3C2, PFN2, RFX4, CSMD2, BDP1, L1CAM, TOR1AIP2, ZNF33B, RIMS3, ZBTB5, UBE2G1, RCOR3, C1orf141, NRG1, ZC3H12C, AK5, NPEPL1,
TRMT9B, CD47, ANK3, DYNC2LI1, CHST15, EFCAB14, ZNF33A, RAB21, PKNOX1, PBOV1, SEPTIN2, SCRT2, FOXN3, ZNF81, GCLM, ADAMTS6, ZNF652, TCF7L2, ELF2, SHISA6, SPHK2, HECW2, CA5B, UBL3, NCOA6,
CORIN, PGM3, LUZP6, BRCC3, WNK1, LINC03122, FAM114A1, KCNJ16, VCF1, NOX1, THSD7A, MTPN, DDX11, JADE2, CCDC50, EIF4E, NPEPPS, MEGF9, SCAF4, PDE4D, ZC3H12B, CLEC4E, CHMP4C, MAP1B, UACA,
SIPA1L2, NLGN1, COL4A4, PLEC, EGR4, CDIN1, AFF4, MRTFB, TTC28, SFI1, DOK4, RC3H1, LMO4, ZNF592, AHDC1, SGIP1, ST8SIA5, ZMYND11, AJAP1, U2AF2, C6orf89, DAB2IP, CENPP, CRIM1, RPA1,
VTI1A, TFAP2B, PAX6, ZDHHC3, STXBP5L, ZFP30, GLYR1, CPSF6, SIKE1, PPM1A, MYPN, MTDH, SLC2A12, NAALADL2, LAPTM4B, ONECUT2, NOTCH2, XBP1, DLGAP2, SREK1IP1, SLC6A6, SH3PXD2B, CBLN2, PTPN3, IPO7,
FAM204A, DCX, SGPL1, CLCC1, CREB5, XPNPEP3, NHS, SYNC, ZNF503, TEAD1, PRDM13, KAT6B, ENGASE, NR5A1, MAP2K4, KBTBD8, CCND2, ANKRD52, COL4A1, SACS, CREBBP, BICRAL, ANKRD40, ZNF275, ADO,
EML1, SATB1, MED13, S1PR1, EDAR, CDKN1B, ACOX1, PECAM1, GLO1, MAN1A2, PCSK2, NPAS3, PPARA, DPYD, PICALM, CDCA7L, REEP3, OSBPL11, ATRN, SHANK2, HCFC2, NFIB, RORA, DYNLT5, GPR85,
MARCHF5, MMGT1, ESRRG, STAG3L4, ANAPC16, TMEM135, HAPSTR1, GNG2, DCLRE1B, ST3GAL2, KMO, DBT, EIF4E3, UPF2, DDX3X, STK38L, DYRK1A, SLC2A4RG, PPP1R15B, TAF1, IMPA1, WDR82, GAB1, RFX1, MCTS1,
FOXP2, GPX8, TENM1, ZNF831, BRWD3, RNF125, KLF12, MBTD1, SOBP, GXYLT1, CPT1A, TMEM178B, PURA, RCOR1, ZBTB40, BMPR2, SPATA13, STUM, RAB3B, LPP, PPP1R12B, GNB4, CCNT2, INO80D, BCAT1,
SRCIN1, NFIA, APBB2, TCF4, IRGQ, PAPOLG, PTPRT, ITPRIPL2, ENAH, PTGFRN, ACSL6, SAMTOR, SH3TC2, IGF2BP1, FZD5, MDM4, INKA2, GABRB2

Link: http://www.targetscan.org/cgi-bin/targetscan/vert_70/targetscan.cgi?mirg=hsa-miR-302f
